# mir320a

Organism: Homo sapiens
Source: Harmonizome dataset GeneRIF Biological Term Annotations
Set type: biological term
Association: gene-biological term associations from literature-supported statements describing functions of genes
Measurement: association by literature curation

microRNA 320a. microRNAs (miRNAs) are short (20-24 nt) non-coding RNAs that are involved in post-transcriptional regulation of gene expression in multicellular organisms by affecting both the stability and translation of mRNAs. miRNAs are transcribed by RNA polymerase II as part of capped and polyadenylated primary transcripts (pri-miRNAs) that can be either protein-coding or non-coding. The primary transcript is cleaved by the Drosha ribonuclease III enzyme to produce an approximately 70-nt stem-loop precursor miRNA (pre-miRNA), which is further cleaved by the cytoplasmic Dicer ribonuclease to generate the mature miRNA and antisense miRNA star (miRNA*) products. The mature miRNA is incorporated into a RNA-induced silencing complex (RISC), which recognizes target mRNAs through imperfect base pairing with the miRNA and most commonly results in translational inhibition or destabilization of the target mRNA. The RefSeq represents the predicted microRNA stem-loop. [provided by RefSeq, Sep 2009] (NCBI Entrez Gene Database, 407037)

Genes (12):
AQP1 CTNNB1 MAPK1 AQP4 RAC1 NRP1 MIR145 TCF3 ITGB3 MIR320A MIR192 BANP
